Organism: Homo sapiens
Source: Harmonizome dataset GO Biological Process Annotations
Set type: biological process
Association: gene-biological process associations from curated gene annotations
Measurement: association by literature curation

Genes (16):
- KYAT3 (kynurenine aminotransferase 3)
- SMOX (spermine oxidase)
- KMO (kynurenine 3-monooxygenase)
- HAAO (3-hydroxyanthranilate 3,4-dioxygenase)
- ACMSD (aminocarboxymuconate semialdehyde decarboxylase)
- AADAT (aminoadipate aminotransferase)
- KYAT1 (kynurenine aminotransferase 1)
- SAT2 (spermidine/spermine N1-acetyltransferase family member 2)
- AFMID (arylformamidase)
- TDO2 (tryptophan 2,3-dioxygenase)
- IDO2 (indoleamine 2,3-dioxygenase 2)
- PAOX (polyamine oxidase)
- IDO1 (indoleamine 2,3-dioxygenase 1)
- SAT1 (spermidine/spermine N1-acetyltransferase 1)
- KYNU (kynureninase)
- DHPS (deoxyhypusine synthase)

Gene list: amine catabolic process
The chemical reactions and pathways resulting in the breakdown of any organic compound that is weakly basic in character and contains an amino or a substituted amino group. Amines are called primary, secondary, or tertiary according to whether one, two, or three carbon atoms are attached to the nitrogen atom. (Gene Ontology, GO_0009310)
Link: http://amigo.geneontology.org/amigo/term/GO:0009310
